# regulation of synaptic plasticity (GO:0048167)

Organism: Drosophila melanogaster
Source: FlyEnrichr library GO Biological Process GeneRIF Predicted zscore
Set type: genes predicted for the term from their co-expression with genes already linked to it

Genes (43):
- Polr2A (RNA polymerase II subunit A)
- dx (deltex)
- mahe (maheshvara)
- RasGAP1 (Ras GTPase activating protein 1)
- PlexB (Plexin B)
- Girdin (girdin)
- Dcr-1 (Dicer-1)
- nej (nejire)
- Nup153 (Nucleoporin 153kD)
- spen (split ends)
- Fs(2)Ket (Female sterile (2) Ketel)
- hop (hopscotch)
- fs(1)h (female sterile (1) homeotic)
- kug (kugelei)
- sstn (stepping stone)
- Tlk (Tousled-like kinase)
- enok (enoki mushroom)
- chif (chiffon)
- mask (multiple ankyrin repeats single KH domain)
- Ptp69D (Protein tyrosine phosphatase 69D)
- Nup358 (Nucleoporin 358kD)
- PDZ-GEF (PDZ domain-containing guanine nucleotide exchange factor)
- DIP2 (DISCO Interacting Protein 2)
- hang (hangover)
- ADD1 (ADD domain-containing protein 1)
- rno (rhinoceros)
- klar (klarsicht)
- skd (skuld)
- Wnt5 (Wnt oncogene analog 5)
- Ubr3 (Ubr3 ubiquitin ligase)
- E(bx) (Enhancer of bithorax)
- disp (dispatched)
- H (Hairless)
- rictor (rapamycin-insensitive companion of Tor)
- Taf4 (TBP-associated factor 4)
- nito (spenito)
- osa (osa)
- east (enhanced adult sensory threshold)
- Mrtf (Myocardin-related transcription factor)
- PlexA (Plexin A)
- kis (kismet)
- jing (jing)
- DCP2 (Decapping protein 2)
